Aplodontia rufa: curated Gene Ontology annotations
Source: UniProt-GOA
Evidence codes: ISS sequence or structural similarity

mitochondrial inner membrane (cellular component, GO:0005743)
- MT-CYB (Cytochrome b): located in, ISS
